TBL1XR1 (TBL1X/Y related 1) (part 2 of 4)
Homo sapiens, GTRD 20.06

Method: at least one ChIP-seq meta-cluster of the factor in the promoter, -1000 to +100 bp from the transcription start site

Bound genes, continued:
ENSG00000166848, ENSG00000167774, ENSG00000167807, ENSG00000169084, ENSG00000170919, ENSG00000171570, ENSG00000173366, ENSG00000174840, ENSG00000176222, ENSG00000176700, ENSG00000176912, ENSG00000176933, ENSG00000177337, ENSG00000179362, ENSG00000180071, ENSG00000180385, ENSG00000181222, ENSG00000182109, ENSG00000182621, ENSG00000184220, ENSG00000186152, ENSG00000186301, ENSG00000186448, ENSG00000186854, ENSG00000188002,
ENSG00000188185, ENSG00000196096, ENSG00000196295, ENSG00000196605, ENSG00000196826, ENSG00000197536, ENSG00000197912, ENSG00000197943, ENSG00000198106, ENSG00000198948, ENSG00000200084, ENSG00000202360, ENSG00000203321, ENSG00000203441, ENSG00000203709, ENSG00000203761, ENSG00000203804, ENSG00000204060, ENSG00000204685, ENSG00000204709, ENSG00000204860, ENSG00000205464, ENSG00000205534, ENSG00000206145, ENSG00000206828,
ENSG00000212127, ENSG00000213061, ENSG00000213228, ENSG00000213888, ENSG00000213946, ENSG00000214439, ENSG00000214900, ENSG00000215006, ENSG00000215067, ENSG00000215110, ENSG00000215154, ENSG00000215447, ENSG00000215483, ENSG00000215790, ENSG00000215878, ENSG00000216621, ENSG00000217801, ENSG00000217862, ENSG00000220347, ENSG00000220412, ENSG00000220804, ENSG00000221990, ENSG00000223282, ENSG00000223473, ENSG00000223508,
ENSG00000223546, ENSG00000223605, ENSG00000223624, ENSG00000223635, ENSG00000223653, ENSG00000223725, ENSG00000223745, ENSG00000223768, ENSG00000223797, ENSG00000224032, ENSG00000224086, ENSG00000224093, ENSG00000224157, ENSG00000224220, ENSG00000224311, ENSG00000224321, ENSG00000224358, ENSG00000224467, ENSG00000224505, ENSG00000224579, ENSG00000224897, ENSG00000224988, ENSG00000225506, ENSG00000225511, ENSG00000225650,
ENSG00000225760, ENSG00000225880, ENSG00000225969, ENSG00000225975, ENSG00000226233, ENSG00000226242, ENSG00000226419, ENSG00000226435, ENSG00000226441, ENSG00000226580, ENSG00000226659, ENSG00000226803, ENSG00000226853, ENSG00000226912, ENSG00000226942, ENSG00000226944, ENSG00000227036, ENSG00000227482, ENSG00000227508, ENSG00000227540, ENSG00000227589, ENSG00000227702, ENSG00000227706, ENSG00000227775, ENSG00000228144,
ENSG00000228175, ENSG00000228265, ENSG00000228274, ENSG00000228288, ENSG00000228293, ENSG00000228323, ENSG00000228327, ENSG00000228393, ENSG00000228432, ENSG00000228639, ENSG00000228782, ENSG00000228801, ENSG00000228839, ENSG00000228903, ENSG00000228933, ENSG00000229143, ENSG00000229291, ENSG00000229303, ENSG00000229365, ENSG00000229388, ENSG00000229666, ENSG00000229862, ENSG00000229931, ENSG00000229947, ENSG00000230124,
ENSG00000230138, ENSG00000230185, ENSG00000230258, ENSG00000230284, ENSG00000230438, ENSG00000230530, ENSG00000230641, ENSG00000230647, ENSG00000230658, ENSG00000230695, ENSG00000230832, ENSG00000230952, ENSG00000231113, ENSG00000231170, ENSG00000231188, ENSG00000231471, ENSG00000231544, ENSG00000231703, ENSG00000231770, ENSG00000231856, ENSG00000231991, ENSG00000232022, ENSG00000232065, ENSG00000232104, ENSG00000232202,
ENSG00000232298, ENSG00000232504, ENSG00000232874, ENSG00000232909, ENSG00000232947, ENSG00000233058, ENSG00000233170, ENSG00000233203, ENSG00000233236, ENSG00000233352, ENSG00000233396, ENSG00000233509, ENSG00000233529, ENSG00000233626, ENSG00000233780, ENSG00000233797, ENSG00000233806, ENSG00000233825, ENSG00000233937, ENSG00000234174, ENSG00000234233, ENSG00000234350, ENSG00000234494, ENSG00000234509, ENSG00000234535,
ENSG00000234663, ENSG00000234678, ENSG00000235013, ENSG00000235021, ENSG00000235035, ENSG00000235084, ENSG00000235088, ENSG00000235151, ENSG00000235181, ENSG00000235189, ENSG00000235214, ENSG00000235354, ENSG00000235361, ENSG00000235501, ENSG00000235790, ENSG00000235944, ENSG00000235945, ENSG00000236008, ENSG00000236056, ENSG00000236153, ENSG00000236200, ENSG00000236318, ENSG00000236352, ENSG00000236514, ENSG00000236519,
ENSG00000236591, ENSG00000236617, ENSG00000236677, ENSG00000236751, ENSG00000236807, ENSG00000236930, ENSG00000237054, ENSG00000237298, ENSG00000237301, ENSG00000237352, ENSG00000237436, ENSG00000237525, ENSG00000237590, ENSG00000237753, ENSG00000237797, ENSG00000237879, ENSG00000237945, ENSG00000237947, ENSG00000237980, ENSG00000238018, ENSG00000238045, ENSG00000238123, ENSG00000238221, ENSG00000238287, ENSG00000238290,
ENSG00000239280, ENSG00000239524, ENSG00000239969, ENSG00000240063, ENSG00000240180, ENSG00000240790, ENSG00000240875, ENSG00000241146, ENSG00000242198, ENSG00000242444, ENSG00000243280, ENSG00000243479, ENSG00000244036, ENSG00000244167, ENSG00000244255, ENSG00000244573, ENSG00000244619, ENSG00000244668, ENSG00000244879, ENSG00000245261, ENSG00000245281, ENSG00000245322, ENSG00000245552, ENSG00000245750, ENSG00000245904,
ENSG00000245910, ENSG00000245958, ENSG00000246250, ENSG00000246263, ENSG00000246560, ENSG00000246889, ENSG00000246982, ENSG00000247317, ENSG00000247324, ENSG00000247699, ENSG00000247735, ENSG00000248275, ENSG00000248278, ENSG00000248503, ENSG00000248537, ENSG00000248587, ENSG00000248740, ENSG00000248925, ENSG00000249249, ENSG00000249406, ENSG00000249572, ENSG00000249673, ENSG00000250061, ENSG00000250222, ENSG00000250264,
ENSG00000250299, ENSG00000250362, ENSG00000250600, ENSG00000250900, ENSG00000250938, ENSG00000251131, ENSG00000251151, ENSG00000251357, ENSG00000251396, ENSG00000251445, ENSG00000251537, ENSG00000251685, ENSG00000252139, ENSG00000252211, ENSG00000253047, ENSG00000253196, ENSG00000253227, ENSG00000253234, ENSG00000253257, ENSG00000253269, ENSG00000253320, ENSG00000253394, ENSG00000253445, ENSG00000253582, ENSG00000253603,
ENSG00000253666, ENSG00000253669, ENSG00000253695, ENSG00000253852, ENSG00000253865, ENSG00000253981, ENSG00000254233, ENSG00000254450, ENSG00000254483, ENSG00000254635, ENSG00000254638, ENSG00000254692, ENSG00000254699, ENSG00000254732, ENSG00000254854, ENSG00000254860, ENSG00000254929, ENSG00000254979, ENSG00000255045, ENSG00000255054, ENSG00000255093, ENSG00000255104, ENSG00000255121, ENSG00000255136, ENSG00000255144,
ENSG00000255198, ENSG00000255234, ENSG00000255292, ENSG00000255432, ENSG00000255439, ENSG00000255508, ENSG00000255513, ENSG00000255585, ENSG00000255663, ENSG00000255679, ENSG00000255790, ENSG00000255835, ENSG00000255872, ENSG00000255921, ENSG00000255966, ENSG00000256028, ENSG00000256100, ENSG00000256128, ENSG00000256164, ENSG00000256206, ENSG00000256377, ENSG00000256464, ENSG00000256500, ENSG00000256566, ENSG00000256594,
ENSG00000256632, ENSG00000256646, ENSG00000256861, ENSG00000256950, ENSG00000256966, ENSG00000257065, ENSG00000257135, ENSG00000257155, ENSG00000257221, ENSG00000257341, ENSG00000257345, ENSG00000257379, ENSG00000257488, ENSG00000257489, ENSG00000257800, ENSG00000257808, ENSG00000257839, ENSG00000257878, ENSG00000257921, ENSG00000257953, ENSG00000258017, ENSG00000258082, ENSG00000258101, ENSG00000258186, ENSG00000258256,
ENSG00000258311, ENSG00000258325, ENSG00000258446, ENSG00000258457, ENSG00000258465, ENSG00000258504, ENSG00000258529, ENSG00000258539, ENSG00000258655, ENSG00000258677, ENSG00000258704, ENSG00000258728, ENSG00000258790, ENSG00000258924, ENSG00000258957, ENSG00000259003, ENSG00000259060, ENSG00000259066, ENSG00000259080, ENSG00000259132, ENSG00000259164, ENSG00000259171, ENSG00000259251, ENSG00000259347, ENSG00000259409,
ENSG00000259467, ENSG00000259522, ENSG00000259579, ENSG00000259595, ENSG00000259641, ENSG00000259687, ENSG00000259699, ENSG00000259712, ENSG00000259763, ENSG00000259788, ENSG00000259799, ENSG00000259826, ENSG00000259843, ENSG00000259867, ENSG00000259943, ENSG00000259953, ENSG00000260000, ENSG00000260007, ENSG00000260018, ENSG00000260031, ENSG00000260156, ENSG00000260170, ENSG00000260213, ENSG00000260233, ENSG00000260274,
ENSG00000260342, ENSG00000260352, ENSG00000260404, ENSG00000260430, ENSG00000260498, ENSG00000260519, ENSG00000260537, ENSG00000260608, ENSG00000260657, ENSG00000260669, ENSG00000260678, ENSG00000260702, ENSG00000260729, ENSG00000260735, ENSG00000260774, ENSG00000260778, ENSG00000260782, ENSG00000260828, ENSG00000260927, ENSG00000261029, ENSG00000261067, ENSG00000261071, ENSG00000261130, ENSG00000261202, ENSG00000261215,
ENSG00000261227, ENSG00000261348, ENSG00000261420, ENSG00000261423, ENSG00000261431, ENSG00000261439, ENSG00000261459, ENSG00000261471, ENSG00000261514, ENSG00000261574, ENSG00000261717, ENSG00000261761, ENSG00000261832, ENSG00000261886, ENSG00000262001, ENSG00000262099, ENSG00000262304, ENSG00000262352, ENSG00000262633, ENSG00000262660, ENSG00000262772, ENSG00000262801, ENSG00000262810, ENSG00000262879, ENSG00000263020,
ENSG00000263212, ENSG00000263307, ENSG00000263370, ENSG00000263809, ENSG00000263884, ENSG00000264070, ENSG00000264187, ENSG00000264538, ENSG00000264545, ENSG00000264575, ENSG00000264772, ENSG00000265028, ENSG00000265758, ENSG00000265818, ENSG00000265888, ENSG00000266575, ENSG00000266904, ENSG00000266913, ENSG00000266933, ENSG00000266959, ENSG00000266994, ENSG00000267001, ENSG00000267002, ENSG00000267022, ENSG00000267084,
ENSG00000267110, ENSG00000267121, ENSG00000267140, ENSG00000267144, ENSG00000267173, ENSG00000267191, ENSG00000267228, ENSG00000267261, ENSG00000267265, ENSG00000267278, ENSG00000267280, ENSG00000267282, ENSG00000267321, ENSG00000267322, ENSG00000267340, ENSG00000267385, ENSG00000267395, ENSG00000267477, ENSG00000267518, ENSG00000267530, ENSG00000267552, ENSG00000267581, ENSG00000267583, ENSG00000267598, ENSG00000267676,
ENSG00000267751, ENSG00000267858, ENSG00000267986, ENSG00000268061, ENSG00000268107, ENSG00000268133, ENSG00000268163, ENSG00000268173, ENSG00000268230, ENSG00000268266, ENSG00000268400, ENSG00000268750, ENSG00000268784, ENSG00000268858, ENSG00000268870, ENSG00000269026, ENSG00000269038, ENSG00000269107, ENSG00000269145, ENSG00000269181, ENSG00000269307, ENSG00000269388, ENSG00000269476, ENSG00000269533, ENSG00000269580,
ENSG00000269749, ENSG00000269859, ENSG00000269921, ENSG00000269968, ENSG00000270024, ENSG00000270136, ENSG00000270177, ENSG00000270269, ENSG00000270316, ENSG00000270419, ENSG00000270604, ENSG00000270673, ENSG00000270708, ENSG00000270711, ENSG00000270761, ENSG00000270798, ENSG00000271040, ENSG00000271049, ENSG00000271119, ENSG00000271361, ENSG00000271430, ENSG00000271714, ENSG00000271779, ENSG00000271888, ENSG00000271949,
ENSG00000271980, ENSG00000271991, ENSG00000272053, ENSG00000272081, ENSG00000272086, ENSG00000272145, ENSG00000272162, ENSG00000272172, ENSG00000272192, ENSG00000272195, ENSG00000272259, ENSG00000272273, ENSG00000272277, ENSG00000272438, ENSG00000272459, ENSG00000272502, ENSG00000272524, ENSG00000272556, ENSG00000272562, ENSG00000272617, ENSG00000272645, ENSG00000272657, ENSG00000272662, ENSG00000272663, ENSG00000272677,
ENSG00000272693, ENSG00000272721, ENSG00000272741, ENSG00000272752, ENSG00000272762, ENSG00000272772, ENSG00000272822, ENSG00000272869, ENSG00000272888, ENSG00000272916, ENSG00000272980, ENSG00000273004, ENSG00000273015, ENSG00000273047, ENSG00000273049, ENSG00000273106, ENSG00000273154, ENSG00000273155, ENSG00000273171, ENSG00000273184, ENSG00000273189, ENSG00000273217, ENSG00000273249, ENSG00000273257, ENSG00000273269,
ENSG00000273270, ENSG00000273345, ENSG00000273432, ENSG00000273537, ENSG00000273571, ENSG00000273596, ENSG00000273654, ENSG00000273674, ENSG00000273734, ENSG00000273860, ENSG00000274086, ENSG00000274259, ENSG00000274269, ENSG00000274430, ENSG00000274605, ENSG00000274760, ENSG00000274823, ENSG00000274922, ENSG00000275033, ENSG00000275198, ENSG00000275294, ENSG00000275646, ENSG00000275674, ENSG00000275693, ENSG00000275944,
ENSG00000276100, ENSG00000276116, ENSG00000276470, ENSG00000276784, ENSG00000276805, ENSG00000276991, ENSG00000277108, ENSG00000277142, ENSG00000277444, ENSG00000277460, ENSG00000277465, ENSG00000277496, ENSG00000277511, ENSG00000277599, ENSG00000277602, ENSG00000277752, ENSG00000277830, ENSG00000278013, ENSG00000278050, ENSG00000278144, ENSG00000278324, ENSG00000278400, ENSG00000278773, ENSG00000278922, ENSG00000278952,
ENSG00000278953, ENSG00000278998, ENSG00000279005, ENSG00000279021, ENSG00000279063, ENSG00000279066, ENSG00000279086, ENSG00000279126, ENSG00000279140, ENSG00000279164, ENSG00000279212, ENSG00000279250, ENSG00000279283, ENSG00000279306, ENSG00000279322, ENSG00000279368, ENSG00000279407, ENSG00000279430, ENSG00000279431, ENSG00000279491, ENSG00000279539, ENSG00000279584, ENSG00000279590, ENSG00000279613, ENSG00000279631,
ENSG00000279673, ENSG00000279691, ENSG00000279713, ENSG00000279742, ENSG00000279744, ENSG00000279748, ENSG00000279753, ENSG00000279775, ENSG00000279799, ENSG00000279859, ENSG00000279865, ENSG00000279879, ENSG00000279886, ENSG00000279901, ENSG00000280017, ENSG00000280129, ENSG00000280151, ENSG00000280161, ENSG00000280177, ENSG00000280194, ENSG00000280211, ENSG00000280247, ENSG00000280277, ENSG00000280303, ENSG00000280326,
ENSG00000280367, ENSG00000280426, ENSG00000280440, ENSG00000280607, ENSG00000280671, ENSG00000280778, ENSG00000280916, ENSG00000280987, ENSG00000281010, ENSG00000281311, ENSG00000281501, ENSG00000281938, ENSG00000282682, ENSG00000282804, ENSG00000282827, ENSG00000282836, ENSG00000282870, ENSG00000283108, ENSG00000283189, ENSG00000283201, ENSG00000283208, ENSG00000283233, ENSG00000283299, ENSG00000283352, ENSG00000283467,
ENSG00000283515, ENSG00000283549, ENSG00000283563, ENSG00000283580, ENSG00000283590, ENSG00000283627, ENTPD1-AS1, ENTPD3-AS1, ENTPD5, ENTPD6, ENY2, EOLA2, EOLA2-DT, EP300, EP400, EP400P1, EPAS1, EPB41L4A, EPB41L4B, EPB41L5, EPB42, EPC1, EPC1-AS1, EPC2, EPCIP-AS1,
EPDR1, EPG5, EPHA1, EPHA2, EPM2A-DT, EPM2AIP1, EPN1, EPN2-AS1, EPO, EPOR, EPRS1, EPS15, EPS15-AS1, EPS8L1, EPS8L2, EPS8L3, ERBB3, ERC1, ERCC1, ERCC3, ERCC4, ERCC5, ERCC6L2, ERCC6L2-AS1, ERG28,
ERGIC1, ERGIC2, ERH, ERI1, ERI2, ERI3, ERICH1, ERLEC1, ERLIN1, ERLIN2, ERMAP, ERMARD, ERMP1, ERN1, ERP29, ERP44, ERRFI1, ERVE-5, ERVK3-1, ESCO1, ESCO2, ESF1, ESR2, ESRP2, ESRRA,
ESS2, ESYT1, ESYT2, ETF1, ETFA, ETFB, ETFBKMT, ETFDH, ETFRF1, ETNK1, ETNK1-DT, ETNK2, ETS2, ETV2, ETV4, EVL, EWSR1, EXD1, EXD2, EXD3, EXO1, EXO5, EXOC1, EXOC2, EXOC3,
EXOC3L1, EXOC3L2, EXOC3L4, EXOC4, EXOC5, EXOC6B, EXOC7, EXOG, EXOSC10, EXOSC3, EXOSC4, EXOSC6, EXOSC7, EXOSC8, EXOSC8P1, EXOSC9, EXPH5, EXT2, EXTL3, EXTL3-AS1, EYA3, EYS, EZH2, EZR, EZR-AS1,
F12, F2, F2RL3, F7, FABP1, FABP5P3, FABP5P5, FADS1, FAF1, FAF2, FAH, FAHD1, FAHD2A, FAM107B, FAM110A, FAM114A2, FAM117A, FAM117B, FAM120AOS, FAM120B, FAM120C, FAM124B, FAM131A, FAM131B-AS2, FAM133B,
FAM135A, FAM13A, FAM149B1, FAM161A, FAM168B, FAM178B, FAM185A, FAM187A, FAM193A, FAM193B, FAM20B, FAM217B, FAM219B, FAM21EP, FAM220A, FAM222A, FAM222B, FAM227B, FAM228B, FAM229B, FAM234A, FAM241B, FAM32A, FAM3B, FAM3C,
FAM47E, FAM47E-STBD1, FAM53B, FAM66B, FAM76A, FAM76B, FAM78A, FAM86B3P, FAM8A1, FANCA, FANCD2, FARP2, FARS2, FAS, FASN, FASTK, FASTKD1, FASTKD3, FASTKD4, FASTKD5, FAT1, FAU, FAXDC2, FBF1, FBH1,
FBRS, FBXL12, FBXL17, FBXL18, FBXL19, FBXL19-AS1, FBXL2, FBXL20, FBXL5, FBXL8, FBXL9P, FBXO10, FBXO15, FBXO17, FBXO22, FBXO24, FBXO28, FBXO3, FBXO30, FBXO31, FBXO33, FBXO34, FBXO34-AS1, FBXO36, FBXO4,
FBXO42, FBXO45, FBXO46, FBXO48, FBXO6, FBXO9, FBXW2, FBXW5, FBXW7, FBXW9, FCER2, FCF1, FCGR2A, FCGRT, FCHO1, FCHO2, FCHSD2, FCMR, FCRLB, FCSK, FDFT1, FDPS, FDX2, FDXACB1, FDXR,
FEM1A, FEM1B, FER1L4, FERMT3, FGA, FGD4, FGD5-AS1, FGF14-AS2, FGF14-IT1, FGF9, FGFR1, FGFR1OP2, FGFR3P6, FGFR4, FGL1, FHL1P1, FHL2, FHL3, FIBCD1, FIBP, FILIP1L, FIRRE, FIRRM, FIS1, FITM2,
FIZ1, FKBP14, FKBP2, FKBP3, FKBP4, FKBP8, FKBPL, FLCN, FLI1, FLJ30679, FLJ33534, FLJ38576, FLNA, FLOT1, FLOT2, FLT3LG, FLVCR1, FLVCR1-DT, FLYWCH1, FMC1, FMC1-LUC7L2, FMNL1, FMNL3, FMO4, FMR1,
FMR1-AS1, FN1, FNBP1, FNBP1L, FNDC3A, FNDC3B, FNIP1, FNTA, FO704657.1, FOS, FOSB, FOSL1, FOSL2, FOXA1, FOXA2, FOXA3, FOXH1, FOXJ1, FOXJ2, FOXJ3, FOXK2, FOXM1, FOXN2, FOXN3, FOXN3-AS1,
FOXO1, FOXO3, FOXP1, FOXP4, FOXP4-AS1, FOXRED1, FOXRED2, FPGS, FRA10AC1, FRAT1, FRAT2, FRG1, FRG1-DT, FRG1BP, FRG1CP, FRG1HP, FRMD4A, FRMD4B, FRMD6, FRMD6-AS1, FRS2, FRS3, FSCN1, FSD1, FSD1L,
FSD2, FSIP1, FSTL3, FTCD, FTCDNL1, FTH1, FTL, FTO, FTSJ3, FUBP3, FUCA1, FUCA2, FUOM, FUS, FUT1, FUT5, FUT8, FXN, FXR1, FXYD5, FYTTD1, FZD1, FZR1, G0S2, G3BP1,
G3BP2, G6PC3, G6PD, GAA, GABARAP, GABPA, GABPB1, GABRE, GAD1, GADD45A, GADD45B, GADD45GIP1, GAK, GAL3ST4, GALE, GALK1, GALK2, GALM, GALNS, GALNT11, GALNT12, GALNT17, GALNT2, GALT, GAN,
GANAB, GANC, GAPDH, GAPDHS, GARIN5A, GARNL3, GARS1, GART, GAS5, GAS7, GASK1B, GASK1B-AS1, GATAD1, GATAD2A, GATAD2B, GATB, GATC, GBA1, GBE1, GBP4, GCA, GCC1, GCC2, GCC2-AS1, GCDH,
GCFC2, GCHFR, GCK, GCLC, GCLM, GCN1, GCNT1, GCSAM, GDAP1, GDAP2, GDF15, GDF2, GDF5, GDF9, GDI2, GDPD5, GEM, GEMIN5, GEMIN6, GEMIN7, GEMIN8, GEN1, GET4, GFER, GFI1B,
GFM1, GFM2, GFOD2, GFOD3P, GFUS, GGA1, GGA3, GGACT, GGCTP1, GGNBP2, GGPS1, GGT7, GHDC, GHET1, GHITM, GHRL, GID8, GIGYF2, GIHCG, GIN1, GINM1, GINS3, GIRGL, GIT2, GJC3,
GK5, GLB1, GLCE, GLE1, GLG1, GLI1, GLI4, GLIPR1L1, GLIPR1L2, GLOD4, GLRA1, GLRX, GLRX5, GLS, GLT8D1, GLT8D2, GLTPD2, GLUD1P2, GLUD1P3, GLUL, GLYR1, GM2A, GMCL1, GMEB2, GMFB,
GMNN, GMPR, GMPR2, GNA13, GNA15-DT, GNAI2, GNAI3, GNAL, GNAS, GNAT1, GNAZ, GNB1, GNB1-DT, GNB1L, GNB2, GNB5, GNE, GNG5, GNL1, GNPDA2, GNPTG, GNS, GOLGA1, GOLGA3, GOLGA5,
GOLGB1, GOLM2, GOLPH3, GOLT1A, GOPC, GORASP1, GORASP2, GOSR1, GOSR2, GOT2, GP1BB, GP6, GPALPP1, GPAM, GPANK1, GPATCH2L, GPATCH3, GPATCH4, GPATCH8, GPBP1, GPBP1L1, GPCPD1, GPER1, GPHRA, GPI,
GPKOW, GPN1, GPN2, GPN3, GPNMB, GPR107, GPR108, GPR132, GPR137, GPR141, GPR146, GPR155, GPR160, GPR18, GPR3, GPR35, GPR37L1, GPR61, GPRC5B, GPRC5C, GPS2, GPSM2, GPSM3, GPT2, GPX1,
GPX4, GRAMD1C, GRAP2, GRB2, GREB1, GRHL3, GRIK4, GRINA, GRIPAP1, GRK4, GRK6, GRWD1, GSAP, GSDMD, GSE1, GSK3A, GSK3B, GSK3B-DT, GSN, GSPT1, GSTA4, GSTCD, GSTO1, GSTP1, GSTZ1,
GTF2A1, GTF2A1-AS1, GTF2A2, GTF2B, GTF2E1, GTF2E2, GTF2H1, GTF2H3, GTF2H4, GTF2H5, GTF2I, GTF2IP12, GTF2IRD1P1, GTF3A, GTF3C1, GTF3C2, GTF3C2-AS2, GTF3C3, GTF3C4, GTF3C5, GTF3C6, GTPBP1, GTPBP2, GTPBP3, GTPBP6,
GUF1, GUK1, GUSB, GUSBP1, GUSBP11, GUSBP2, GVQW3, GYPA, GYPB, GYPE, GYS1, GZF1, H1-10, H1-2, H1-3, H1-4, H2AC12, H2AC15, H2AC16, H2AC17, H2AC21, H2AC8, H2AX, H2AZ1, H2BC12,
H2BC15, H2BC16P, H2BC17, H2BC6, H2BC8, H3-3A, H3-3B, H3C10, H3C12, H3C4, H3C9P, H4C12, H4C16, H4C2, H4C4, H4C5, H4C8, HAAO, HACL2, HAGH, HAL, HAPSTR1, HARS1, HARS2, HASPIN,
HAUS2, HAUS5, HAUS5-DT, HAUS6, HAUS7, HAUS8, HBD, HBP1, HBS1L, HCFC1, HCFC1R1, HCFC2, HCG18, HCG20, HCG25, HCG27, HCP5, HDAC1, HDAC4, HDAC4-AS1, HDAC5, HDAC6, HDAC7, HDAC9, HDGF,
HDGFL2, HDHD2, HDLBP, HEATR1, HEATR3, HEATR5A, HEATR5A-DT, HEBP2, HECA, HECTD2, HECTD3, HEG1, HELB, HELLS, HELQ, HELZ2, HEMGN, HEMK1, HEPH, HERC1, HERC3, HERC5, HERPUD1, HERPUD2, HERPUD2-AS1,
HES1, HES4, HEXA, HEXA-AS1, HEXB, HEXD, HEXIM1, HEXIM2, HEY2, HEY2-AS1, HGD, HGFAC, HGS, HHEX, HIBADH, HIBCH, HIF1A, HIF1A-AS3, HIF1AN, HIGD2A, HIGD2B, HIKESHI, HILPDA, HILPDA-AS1, HINT3,
HIPK1, HIPK1-AS1, HIPK3, HIRA, HIRIP3, HISLA, HIST1H3B, HIST1H3C, HIVEP1, HIVEP2, HJURP, HJV, HK1, HK2, HLA-A, HLA-DMA, HLA-DMB, HLA-E, HLTF-AS1, HM13, HMBOX1, HMBS, HMCES, HMGA1, HMGB1,
HMGB2, HMGCL, HMGCR, HMGN1, HMGN1P32, HMGN2, HMGN4, HMGXB3, HMGXB4, HMMR, HMOX1, HMX3, HNF1A, HNRNPA0, HNRNPA1, HNRNPA2B1, HNRNPA3, HNRNPAB, HNRNPC, HNRNPD, HNRNPDL, HNRNPF, HNRNPH3, HNRNPK, HNRNPL,
HNRNPLL, HNRNPM, HNRNPR, HNRNPU, HNRNPUL1, HOMER1, HOMER2, HOMEZ, HOOK2, HOXA4, HOXB3, HOXB5, HOXB9, HOXC10, HOXC4, HOXC5, HP1BP3, HPCAL1, HPD, HPN, HPS1, HPS4, HPS5, HPX, HROB,
HS1BP3, HS2ST1, HSBP1, HSCB, HSD11B1-AS1, HSD11B1L, HSD11B2, HSD17B1-AS1, HSD17B14, HSD17B2, HSD17B4, HSD17B6, HSDL1, HSDL2, HSF1, HSF2, HSF2BP, HSP90AA1, HSP90AB1, HSP90B1, HSPA13, HSPA14, HSPA1A, HSPA1B, HSPA1L,
HSPA2, HSPA2-AS1, HSPA4, HSPA5, HSPA5-DT, HSPA6, HSPA8, HSPA9, HSPB1, HSPB6, HSPBAP1, HSPBP1, HSPD1, HSPE1, HSPE1-MOB4, HSPG2, HTATIP2, HTD2, HTR5A, HTRA2, HTT, HTT-AS, HUS1, HYAL2, HYCC1,
HYCC2, HYOU1, IARS1, IBA57, IBA57-DT, IBTK, ICAM1, ICAM2, ICE1, ICE2, ICMT, ICMT-DT, ID1, ID2, ID2-AS1, ID3, IDE, IDH1, IDH3A, IDH3B, IDH3G, IER2, IER3, IER3IP1, IER5,
IER5L, IFFO1, IFI16, IFI30, IFIH1, IFIT1, IFNLR1, IFRD1, IFRD2, IFT140, IFT172, IFT20, IFT38, IFT46, IFT52, IFT56, IFT57, IFT70A, IFT70B, IFTAP, IGDCC4, IGF1, IGF1R, IGF2BP2, IGF2BP3,
IGF2R, IGFBP1, IGFLR1, IGHMBP2, IGLV1-47, IGLV3-19, IGLV3-21, IGLV3-32, IGLV6-57, IGLV9-49, IGLVI-70, IGLVV-66, IGSF9, IK, IKBKB-DT, IKBKG, IKZF2, IKZF3, IKZF4, IKZF5, IL11RA, IL16, IL17RB, IL1R1, IL1RN,
IL23R, IL2RB, IL2RG, IL32, IL40, IL4I1, IL4R, IL5, IL5RA, IL6R-AS1, IL6ST, IL6ST-DT, IL7, ILF2, ILF3, ILF3-DT, ILKAP, ILRUN, ILRUN-AS1, IMMT, IMPA1, IMPA2, IMPACT, IMPDH1, IMPDH2,
INAFM1, INAVA, ING1, ING3, ING4, ING5, INHA, INHBA, INHBE, INKA2, INO80, INO80B, INO80B-WBP1, INO80C, INO80E, INPP5A, INPP5B, INPPL1, INSIG1, INSIG1-DT, INSIG2, INSR, INTS1, INTS10, INTS12,
INTS13, INTS14, INTS15, INTS2, INTS4, INTS5, INTS6, INTS6-AS1, INTS6L, INTS6L-AS1, INTS7, INTS9, INTU, INVS, IP6K2, IPMK, IPO11, IPO13, IPO4, IPO7, IPO9, IPO9-AS1, IPPK, IQANK1, IQCC,
IQCE, IQCH, IQCH-AS1, IQCK, IQGAP2, IQGAP3, IQSEC1, IRAG1-AS1, IRAG2, IREB2, IRF1, IRF2, IRF2-DT, IRF2BP1, IRF2BP2, IRF2BPL, IRF4, IRF8, IRF9, IRGQ, IRS1, ISCA1, ISCU, ISG15, ISG20
